Organism: Mus musculus
Source: UniBind robust binding sites (part 9 of 9)
Method: ChIP-seq peaks with a well-placed motif match, within 1000 bases of a transcription start site; from most of the collection's experiments

Genes with a site, most supported first, continued:
Gm49241, Dnaaf11, ENSMUSG00000095149, Mroh5, Slurp1, Ly6k, Cyp11b1, Gm28069, Gm28113, Gm9568, Mir6953, ENSMUSG00000092920, Scx, ENSMUSG00000116145, Gm35933, Mb, ENSMUSG00000095245, Apol10b, Gm8233, Csf2rb2, Cyth4, Lgals2, Gm49471, Gm10863, ENSMUSG00000106626,
Gm49520, Gm49412, Gm59337, Mir7213, ENSMUSG00000116125, Pdgfb, Gm8375, Gm31369, Gm25131, Chadl, Csdc2, Shisa8, n-R5s41, ENSMUSG00000116325, Cyp2d36-ps, ENSMUSG00000116416, Scube1, Mpped1, Sult4a1, ENSMUSG00000116072, Gm6847, Gm19277, Wnt7b, Gm22818, Ttll8,
Shank3, ENSMUSG00000078847, Redic1, ENSMUSG00000109770, Gm17546, D030018L15Rik, 4833422M21Rik, Gm49506, Rapgef3os1, ENSMUSG00000065336, Mir1291, Gm29331, Wnt10b, ENSMUSG00000087991, Gm49478, Aqp6, Gm17349, ENSMUSG00000116250, Gm21917, ENSMUSG00000116311, Galnt6, I730030J21Rik, Krt7, Gm671, Krt86,
Krt84, Gm9918, Gm49480, Sp7, Gm4544, Hoxc12, Hoxc11, Hoxc9, Hoxc8, Nckap1l, Mefv, Gm5766, Srl, Gm41414, Gm49535, Grin2a, Atf7ip2, Emp2, Tekt5, Gm49960, Mir193b, Myh11, Gm15868, Gm49517, Gm49536,
Gm18334, Gm49595, Gm6440, ENSMUSG00000096434, Slc7a4, Gm49684, Scarf2, Mir1306, Mir3618, 4930588K23Rik, Gm43388, Cyp2ab1, ENSMUSG00000116922, Gm9536, Mir7680, Gm16863, ENSMUSG00000084439, ENSMUSG00000088862, Gm49514, Sst, Gm4521, Gm24440, Gm18896, Trp63, ENSMUSG00000089705,
9030404E10Rik, ENSMUSG00000116581, Tm4sf19, Slc51a, ENSMUSG00000116957, Tnk2os, Slc12a8, ENSMUSG00000116916, 1600019K03Rik, Casr, Cd86, Upk1b, Mir6540, Tigit, Drd3, Zdhhc23, Cd200r1, Cd200r4, Gcsam, Gm15591, Gm18694, 4930542D17Rik, Mir6363, ENSMUSG00000095977, Gm49579,
Gm37458, ENSMUSG00000104456, Ftdc2, Cadm2, Robo1, ENSMUSG00000116643, Gm45029, Gm37466, Gm38071, Gm49603, Gm49604, 4930478L05Rik, Mir155, Adamts5, Cldn8, Krtap8-1, Gm7860, ENSMUSG00000085337, ENSMUSG00000116747, ENSMUSG00000116964, Gm49723, Gm49725, Gm49619, Gm48984, ENSMUSG00000116589,
Gm15971, Gm41505, Kcnj6, Gm31641, ENSMUSG00000085329, B3galt5, Gm16569, Gm49221, 4930517M08Rik, Gm6553, ENSMUSG00000099384, Gm37332, ENSMUSG00000092913, Smok2b, ENSMUSG00000095132, Smoc2, Gm23352, ENSMUSG00000116655, ENSMUSG00000116940, ENSMUSG00000116944, Gm6705, ENSMUSG00000098164, Zscan10, Cldn6, Prss41,
Prss21, ENSMUSG00000098964, Gm25092, ENSMUSG00000095266, Tmem204, ENSMUSG00000117577, 4930541O19Rik, Gm50312, Gng13, Ccdc78, Fbxl16, Prr35, D630044L22Rik, ENSMUSG00000049124, Gm50007, Hba-ps4, ENSMUSG00000118147, Gm26724, Gm53009, Mir7214, Grm4, Gm16005, Gm49803, ENSMUSG00000085846, ENSMUSG00000117263,
Fance, ENSMUSG00000095947, Clpsl2, 1700030A11Rik, Pi16, ENSMUSG00000117592, Gm50016, Glp1r, Abcg1, Rsph1, ENSMUSG00000118295, ENSMUSG00000118157, Gm50225, Notch3, Cyp4f39, Zfp811, Gm26693, Gm50050, Angptl4, Ring1, Mir219a-1, Gm26940, Mir219c, Col11a2, Gm20493,
H2-DMb1, H2-Ab1, H2-Aa, Btnl2, Btnl1, ENSMUSG00000083522, Tsbp1, ENSMUSG00000082103, Stk19-ps1, Slc44a4, ENSMUSG00000092557, Hspa1b, Msh5, Clic1, ENSMUSG00000096022, Mir6974, Mir8094, Gm52987, Gm20442, Tubb5, ENSMUSG00000098716, Mir1894, ENSMUSG00000073405, BC023719, ENSMUSG00000084750,
ENSMUSG00000092317, Gm20454, Or2h2, Or14q1-ps1, Or5v1, Or5v1b, Or2h15, Gm49834, Crisp2, Mep1a, Enpp5, Gm9104, Drc5, Gm35692, ENSMUSG00000117109, Prph2, Usp49, ENSMUSG00000084288, Trem1, Trem3, Treml4, Treml6, Apobec2, Lrfn2, Daam2,
Gm9191, Efhb, Fsd1, Mir6977, Fut4-ps1, Prr22, Gm49887, Slc25a41, Gm17168, Dennd1c, Tnfsf9, Gm11110, Vav1, ENSMUSG00000117229, ENSMUSG00000117053, Gm41609, Gm38220, Gm49916, Snord92, Gm49923, Gm18068, ENSMUSG00000117415, Cdkl4, Gm11096, 4930500A05Rik,
Six3os1, ENSMUSG00000098323, ENSMUSG00000099332, ENSMUSG00000100345, Gm18832, Gm26005, Epcam, Gm50041, Nrxn1, ENSMUSG00000071033, ENSMUSG00000105477, Gm15404, ENSMUSG00000096528, ENSMUSG00000117359, Gm18763, Cables1, Ankrd29, ENSMUSG00000099663, ENSMUSG00000088342, Hrh4, 4933424G05Rik, Dsc1, Zscan30, ENSMUSG00000117650, Gm6052,
ENSMUSG00000088059, Mir1949, Snora74a, ENSMUSG00000104863, Ecscr, ENSMUSG00000118358, C330008A17Rik, Pcdhac2, Gm38097, Pcdhb16, Pcdhgb5, Pcdhgb7, BC037039, Pcdh12, ENSMUSG00000083766, Gm50397, Gm41708, Kctd16, ENSMUSG00000117674, Sh3rf2, Stk32a, Dpysl3, Gm26262, Ticam2, Arl14epl,
ENSMUSG00000117765, Prdm6, 9330117O12Rik, Gm33732, Gm50365, Gm24514, ENSMUSG00000088617, Spmip10, ENSMUSG00000087597, Gm19519, Fbn2, Slc27a6, Minar2, F830016B08Rik, Gm26403, Gm25834, ENSMUSG00000102778, Gm37774, Gm26972, ENSMUSG00000118375, Mir122, Gm50228, ENSMUSG00000117992, Gm50462, Gm50148,
Gm50157, Gm8887, Mir145b, ENSMUSG00000064706, ENSMUSG00000117984, ENSMUSG00000076941, Cfap53, Gm8986, 2010010A06Rik, Gm26014, Siglec15, Setbp1, Gm19062, Gm50211, Gm50293, Gm50350, 4930592I03Rik, Gm52988, Dipk1c, Mir6984, Cabp2, Carns1, Sptbn2, Peli3, ENSMUSG00000118263,
ENSMUSG00000117807, Nscme3l, Nrxn2, Gm14965, Kcnk4, ENSMUSG00000088680, Gm24453, Gm22744, Gm50139, Gm49403, Gm50345, Cd5, Zp1, Gm336, Ms4a1, Ms4a7, Ms4a4a, Gm5692, Gm8369, Stx3, Mir6994, Gm22272, Gm45116, Gm47242, Fam111a,
Gm15962, Gm50348, ENSMUSG00000118270, Rorb, Anxa1, Gm32750, Vldlr, ENSMUSG00000117964, Dkk1, ENSMUSG00000114443, Gm50210, Gm29946, Lipo3, ENSMUSG00000118513, Ankrd1, ENSMUSG00000114235, ENSMUSG00000087579, Gm46649, Tll2, Morn4, Sfrp5, ENSMUSG00000092250, Nkx2-3, Scd3, ENSMUSG00000117958,
Gm26644, Psd, Gm24610, Actr1a, ENSMUSG00000118127, Neurl1a, Gm19557, Gm50281, Cfap58, AA387883, Gm36339, Adra2a, ENSMUSG00000099746, Gm31912, 1810007D17Rik, Prlhr, ENSMUSG00000117790, Nanos1, ENSMUSG00000095530, ENSMUSG00000105118, Mplkipl1, Gm36988, Gm23691, ENSMUSG00000085716, Gm13391,
Gm24340, Gata3, Mir297a-3, Gm13291, ENSMUSG00000103321, 8030442B05Rik, ENSMUSG00000080801, C1ql3, Gm37811, ENSMUSG00000099246, Mrc1, Slc39a12, Gm38105, ENSMUSG00000083305, Gm38273, Gm13326, ENSMUSG00000085193, Gm25147, Gm13353, Gm13347, ENSMUSG00000091457, Gad2, Gm38383, Nrarp, Cysrt1,
Tmem210, Sapcd2, Clic3, Lcn5, ENSMUSG00000082357, Gm13554, ENSMUSG00000085545, Pmpca, Entr1, Gm13568, Gm20532, Snora43, Mymk, ENSMUSG00000076364, F730016J06Rik, Olfm1, Ppp1r26, ENSMUSG00000078061, Prrt1b, 9330198N18Rik, Mir3089, 1700001O22Rik, Asb6, Prrx2, Qrfp,
ENSMUSG00000090157, ENSMUSG00000050592, Prrc2b, Gm38299, ENSMUSG00000084908, Gm24905, ENSMUSG00000085599, Glt6d2, Gm43760, Arhgap15, Zeb2os, ENSMUSG00000098367, ENSMUSG00000099117, Gm13484, Gm13495, Fmnl2, Gm14034, Gm25489, Gm13550, ENSMUSG00000080982, ENSMUSG00000087181, ENSMUSG00000086578, Gm13565, Kcnh7, Galnt3,
Gm28638, ENSMUSG00000085386, Gm13629, Gm23328, Lrp2, Klhl41, Gad1, Gad1os, Dlx2, ENSMUSG00000084794, Gm13708, Chn1os3, ENSMUSG00000084791, Hoxd10, Itga4, Pde1a, ENSMUSG00000086436, ENSMUSG00000081801, Rtn4rl2, Prg2, Cnot12, Aplnr, Or5m3b, Or12e9, ENSMUSG00000081073,
Agbl2, Rapsn, Spi1, Chrm4, Mir7222, Chst1, Gm13792, 4631405J19Rik, Gm13889, Iftap, ENSMUSG00000085110, 4930547E08Rik, Gm10799, BB218582, Mpped2, Kcna4, Gm13913, ENSMUSG00000082512, Gm22676, Grem1, ENSMUSG00000085222, Gm28183, 4930412B13Rik, Gpr176, Ankrd63,
Rhov, ENSMUSG00000082029, Pla2g4e, ENSMUSG00000087555, Pla2g4f, ENSMUSG00000065083, Gm14978, Slc30a4, Slc24a5, ENSMUSG00000065851, Dusp2, Astl, Bub1, Gm29010, ENSMUSG00000082274, Gm14029, Gm25703, ENSMUSG00000074804, Cpxm1, ENSMUSG00000082985, Gm39938, ENSMUSG00000086831, Gm14282, Gm14281, Gm14099,
ENSMUSG00000086650, Gm14210, ENSMUSG00000085504, ENSMUSG00000085127, Ovol2, ENSMUSG00000084837, ENSMUSG00000081450, Rbbp9, Gm11759, Nkx2-4, 6430503K07Rik, Pax1, Ninl, Sdcbp2, Gm14164, Defb26, Foxs1, Ccm2l, Hck, Tspyl3, ENSMUSG00000082283, Dnmt3b, Bpifb6, Gm14215, Gm14216,
Acss2os, ENSMUSG00000085317, Gm17581, Mmp24, Gdf5, ENSMUSG00000076231, ENSMUSG00000081751, ENSMUSG00000055494, Myl9, 5730471H19Rik, Gm37790, ENSMUSG00000098750, Gm14276, Ghrh, ENSMUSG00000081740, Nnat, Vstm2l, 9130015L21Rik, L3mbtl1, Jph2, ENSMUSG00000092796, ENSMUSG00000085618, Gm11468, ENSMUSG00000089145, Gm23201,
ENSMUSG00000077698, Sall4, Gm14258, Dok5, ENSMUSG00000081344, Gm18917, Edn3, Gm14305, ENSMUSG00000061897, Mir7005, ENSMUSG00000070461, Kcnq2, Slc2a4rg-ps, Zc2hc1a, ENSMUSG00000088229, Gm38335, Myef2l, Gm37421, ENSMUSG00000104092, Ca1, Gm5150, Gm37317, Crh, Cpb1, Gm31693,
ENSMUSG00000103293, Gm7536, Mir466q, Eif5a2, 1700112D23Rik, Lrrc31, Usp13, Ccdc39, Mir1897, Sox2, Gm42693, Gm21388, Gm17835, ENSMUSG00000054779, Gm43820, Gm2965, Gm38044, Pabpc4l, Gm37199, ENSMUSG00000103012, Gm37843, Mgarp, Gm38252, ENSMUSG00000104161, ENSMUSG00000102510,
Gm38034, ENSMUSG00000103454, Postn, Smad9, Ccna1, 4931419H13Rik, ENSMUSG00000105302, Gm42607, Mab21l1, Gm9645, Gm43730, Gpr87, Gm36985, Gm37719, Gm25222, Ptx3, ENSMUSG00000102677, Gm35584, Platr10, Gm24150, Rxfp1, Glrb, Gm42468, Gucy1b1, Gm7115,
ENSMUSG00000089077, Gm27811, Prss48, Btf3-ps12, Mab21l2, Cd1d2, Fcrl1, Nes, Bcan, ENSMUSG00000092876, Mir3093, Gm3764, Mir9-1, ENSMUSG00000103574, ENSMUSG00000096792, ENSMUSG00000103304, Gm17146, 1500004A13Rik, Efna3, Lenep, Creb3l4, S100a14, S100a2, S100a4, S100a8,
Sprr1b, ENSMUSG00000104135, Gm37001, ENSMUSG00000105708, Gm42464, Celf3, ENSMUSG00000084846, Tmod4, Gm128, ENSMUSG00000104646, Ctss, Hmgb1-ps5, ENSMUSG00000106383, Plekho1, Sv2a, H3c15, H3c14, Gm21960, Gm42782, Mir7225, Gm5544, Gm42820, Reg4, Gm42821, Tbx15,
Gm43121, ENSMUSG00000106227, ENSMUSG00000083546, Igsf3, ENSMUSG00000054379, Gm43060, Gm25009, Gm25199, Syt6, Gm15986, Olfml3, ENSMUSG00000106371, Gm42702, ENSMUSG00000104973, Gm43581, Ppm1j, ENSMUSG00000106105, Gm43331, Gm43070, Gm38271, Kcna3, Kcna2, ENSMUSG00000105872, Gnat2, Psrc1,
Gm12522, Celsr2, ENSMUSG00000092718, Henmt1, ENSMUSG00000051638, Col11a1, ENSMUSG00000105729, Gpr88, Frrs1, Plppr5, Gm23432, Gm9353, ENSMUSG00000106455, Gm43608, ENSMUSG00000087743, Ugt8a, Gm43011, ENSMUSG00000105116, Gm42525, Gm43355, ENSMUSG00000106437, Gm42663, Col25a1, Dkk2, Gm42873,
Mir1895, ENSMUSG00000097911, ENSMUSG00000097031, ENSMUSG00000106439, ENSMUSG00000105427, Adh6a, Gm9415, Tspan5, Gm38006, Gm42705, ENSMUSG00000106057, Gm43240, ENSMUSG00000105959, Rpl36a-ps2, Lpar3, Gm10636, ENSMUSG00000077892, Gm10287, Gm43473, ENSMUSG00000084343, Miga1, Ak5, AI115009, Gm40182, Gm37890,
Gm42611, Lrrc7, 8430436N08Rik, Gm37386, Nkain3, Prdm13, ENSMUSG00000083376, Mms22l, Gm11903, Gm11916, Gm25705, Rragd, Gabrr2, ENSMUSG00000082649, Cfap206, Gm12381, 4930509K18Rik, Gm12391, Spink4, Mir3094, Gm26049, Gm26084, Spmip6, Fam219aos, ENSMUSG00000087623,
Unc13b, Cd72, ENSMUSG00000092675, Or13j1, Spaar, Mir5106, Melk, Gm829, ENSMUSG00000080816, Hemgn, ENSMUSG00000082242, Galnt12, Pgap4, Or13c25, ENSMUSG00000083735, ENSMUSG00000086267, n-R5s185, ENSMUSG00000082111, Gm12509, Gm22150, ENSMUSG00000099002, Gm25053, ENSMUSG00000089286, Svep1, Rpsa-ps11,
ENSMUSG00000083979, Mup12, ENSMUSG00000096713, Rnf183, Bspry, Gm11209, Whrn, Gm11216, Gm11228, Gm11250, Rasef, ENSMUSG00000085034, ENSMUSG00000099273, ENSMUSG00000087540, Gm11248, ENSMUSG00000087592, Gm12421, Sh3gl2, Gm13282, Gm13277, Wincr1, ENSMUSG00000087659, Elavl2, ENSMUSG00000095856, Gm25124,
Gm12801, Dynlt5, Cimap2, Ssbp3, Gm12850, Gm12899, Lrp8, Lrp8os3, ENSMUSG00000028612, 4930407G08Rik, Mir6397, Gm12736, Dmrta2, ENSMUSG00000085256, Foxe3, Pdzk1ip1, Cyp4a29-ps1, Cyp4b1-ps2, ENSMUSG00000098491, ENSMUSG00000087228, ENSMUSG00000087807, B4galt2, Gm12841, Or13p10, Or13p3,
Gm12868, Foxo6os, Rims3, ENSMUSG00000088314, Nt5c1a, Bmp8a, ENSMUSG00000081528, 4933427I04Rik, ENSMUSG00000086275, Maneal, Rspo1, Gm32371, Gm25600, Gjb5, A3galt2, Fndc5, Zbtb8a, Gm12979, Col16a1, Sdc3, ENSMUSG00000084869, ENSMUSG00000083368, Gm17300, ENSMUSG00000087911, ENSMUSG00000086850,
Kdf1, Mir7227, Gm29942, Gm12985, Gm22523, Lin28a, Gm13061, Fam110d, Slc30a2, Selenon, Runx3, ENSMUSG00000086884, Gm12982, Ncmap, Mir700, ENSMUSG00000088179, ENSMUSG00000088614, Ephb2, Epha8, ENSMUSG00000089199, Sh2d5, Kif17, Gm21969, ENSMUSG00000095878, Padi4,
Padi2, Gm13031, Gm13047, Cela2a, Mir7021, Pdpn, Gm13126, Gm25938, Gm13231, ENSMUSG00000073716, Gm15951, ENSMUSG00000096440, Zfp984, Gm20707, ENSMUSG00000078494, Exosc10, Casz1, ENSMUSG00000081086, ENSMUSG00000070572, Tmem274, Pik3cd, ENSMUSG00000064798, ENSMUSG00000106221, Gm13070, Ca6,
ENSMUSG00000082140, ENSMUSG00000085097, Plch2, 5830444B04Rik, Tas1r3, Mir429, Rnf223, Samd11, ENSMUSG00000111895, Gm42435, Lrrd1, Mterf1a, Gm43031, Adam22, Gm42684, Abcb1b, Gm5106, Sema3a, Gm6650, Pclo, Gm9758, ENSMUSG00000096936, Gnai1, Gm43216, Fgl2,
ENSMUSG00000081242, ENSMUSG00000095205, Mir671, Crygn, Gm42585, Gm18343, Gm43141, Gm43143, Dpp6, ENSMUSG00000105375, Gm43610, ENSMUSG00000093302, ENSMUSG00000087258, Gm43659, Mir3473e, ENSMUSG00000088514, Gm43811, Gm43695, ENSMUSG00000093574, Slc5a1, ENSMUSG00000092275, Nat8l, 4930557J02Rik, Dok7, Lrpap1,
Cpz, Plk-ps1, Gm43860, Gm15650, Gm43763, Hs3st1, Gm43806, Nkx3-2, Gm42551, Bst1, Gm42716, D5Ertd615e, Gm42521, Slit2, Gm42537, Gm43319, ENSMUSG00000105020, Gm43176, C130083M11Rik, Ccdc149, Gm40304, Gm43266, Pcdh7, 4932441J04Rik, Gm15819,
Gm25608, Gm43627, Gm43311, ENSMUSG00000089337, Rhoh, ENSMUSG00000106768, Gm43772, 1700126H18Rik, Gm43790, Gm43343, Uchl1, Uchl1os, Gm43279, ENSMUSG00000106925, Zar1, Slc10a4, Lnx1, ENSMUSG00000085657, Gm42575, Gm17906, Gm6116, Gm42576, Gm18593, Olfr1401-ps1, Gm43102,
ENSMUSG00000107061, Spmap2l, ENSMUSG00000106783, ENSMUSG00000096303, Gm7631, Sult1e1, ENSMUSG00000095333, Gm42794, ENSMUSG00000106863, Gm43090, Areg, Fras1, ENSMUSG00000089062, Tmem150c, Hpse, Gm42620, ENSMUSG00000088474, Scpppq1, Dmp1, ENSMUSG00000105129, ENSMUSG00000095052, ENSMUSG00000099061, Gm29464, Gm43423, Gm22557,
Brdt, Cplx1, Vmn2r-ps21, ENSMUSG00000106028, Zfp605, Lrcol1, Gm32996, A630023P12Rik, Gm26079, Gm42779, C130026L21Rik, Gm42489, ENSMUSG00000105376, Crybb1, Gm43758, Gm43353, Mir7229, Cmklr1, Selplg, ENSMUSG00000107353, C330018A13Rik, Ccdc60, Srrm4os, Gm43122, BC051077,
Gm42550, Gm37028, Gm26411, Gm43785, ENSMUSG00000107063, ENSMUSG00000080412, Gm15690, Rasal1, Gm15749, Oas2, Oas3, Gm43069, Oas1a, Gm24671, ENSMUSG00000094664, Lrrc43, Mir7647, Hip1r, Ccdc92, Zfp664, Tmem132d, Rimbp2, Gm43482, ENSMUSG00000107216, Auts2,
Gm43019, Gm10051, ENSMUSG00000106800, Ncf1, ENSMUSG00000072576, ENSMUSG00000106691, Gm43123, Ache, Gm42456, ENSMUSG00000081228, Sap25, Pilra, Pilrb1, Pilrb2, Gm29127, Mir25, Mir106b, Mir93, Pvrig, Foxl3, Gm16122, Amz1, ENSMUSG00000104978, Gm43378, ENSMUSG00000105714,
Ocm, Gm15708, Gm15709, Kpna7, Cyp3a16, ENSMUSG00000106473, Gm43624, Wasf3, Mir7k, D5Ertd605e, Gm42883, Gm43156, ENSMUSG00000087647, 8430423G03Rik, ENSMUSG00000064704, ENSMUSG00000107271, Gm20488, Gm15997, Gm42557, Gm43690, 4930528H21Rik, Gm37883, Gm43961, Gm43962, ENSMUSG00000088118,
Tfec, D830026I12Rik, ENSMUSG00000085264, ENSMUSG00000099244, ENSMUSG00000098791, ENSMUSG00000106871, Gm42573, Gm5989, Gm42856, Gm42547, Lrrc4, LOC118567373, Prrt4, Garin1b, Cpa5, ENSMUSG00000086542, Mest, Mir29a, ENSMUSG00000104030, Gm43154, Gm14540, Gm1401, ENSMUSG00000087356, 1700065J11Rik, Gm7492,
Gm23231, D630045J12Rik, Gm25402, Dennd2a, ENSMUSG00000091313, Gm26638, Trbv1, Gm38276, Trbv12-1, Trbv24, Tas2r143, Or10ac1, ENSMUSG00000107853, Zfp783, Gm6443, Gimap1, Gm28053, ENSMUSG00000044867, Gimap5, ENSMUSG00000107481, Gm44226, ENSMUSG00000107574, Gm7932, Npy, Mir6371,
Gm18765, Gm3017, Gm44109, 5730596B20Rik, Hoxa6, Hoxa13, Gm44028, Tril, ENSMUSG00000108060, Vmn1r25, Gm5308, ENSMUSG00000105005, Gm43292, Gm26628, ENSMUSG00000108344, 4933431G14Rik, ENSMUSG00000107610, Gm45145, Loxl3, Dok1, Slc4a5, Gm10445, Gm18862, Gm43936, Gm44386,
ENSMUSG00000093162, Gm44152, Gm44417, ENSMUSG00000084613, Arhgap25, Gm44198, ENSMUSG00000108118, ENSMUSG00000106591, Gm44187, Vmn1r44, Grip2, 4930590J08Rik, ENSMUSG00000108140, ENSMUSG00000097462, Gm44220, Gm7812, Gm44307, 4930511E03Rik, Tafa1, Mdfic2, Gm23234, Gxylt2, Gm43953, Gm44169, Gm44171,
ENSMUSG00000094963, Gm4605, Oxtr, Il17re, Atp2b2, Tmem40, Or13a1, Gm6227, ENSMUSG00000104222, ENSMUSG00000093105, 1700069P05Rik, Lrtm2, Tmem121b, Gm20692, ENSMUSG00000108125, Gm43934, Klrg1, Rimklb, Mfap5, Gm26168, Clec4a2, Clec4n, Clec4e, Gm6423, Gm43971,
ENSMUSG00000107600, ENSMUSG00000107552, Gm20531, Lrrc23, Gnb3, Gpr162, Lag3, Pianp, Acrbp, 4930557K07Rik, ENSMUSG00000089617, Gm28967, 4930417O13Rik, Tuba3a, ENSMUSG00000101162, Gm10415, Gm43126, 9330179D12Rik, Ccnd2, Cracr2a, 4921513H07Rik, ENSMUSG00000107060, Gm44371, A2ml1, Klrb1b,
Gm44511, Clec7a, Klra2, Styk1, ENSMUSG00000107694, ENSMUSG00000107565, Gm44238, Gm22881, Gsg1, Mgp, ENSMUSG00000107567, Ptpro, ENSMUSG00000107572, Gm43927, Slco1c1, Spx, Abcc9, Gm31108, 4930579D09Rik, 1700060C16Rik, ENSMUSG00000087852, ENSMUSG00000087204, Lmntd1, ENSMUSG00000085414, Gm44086,
Gm15720, ENSMUSG00000107793, Mir291b, Nlrp12, Gm5340, ENSMUSG00000107985, Tarm1, Pirb, Pira2-ps1, Pira13, Pira12, Lilra6, ENSMUSG00000108712, ENSMUSG00000082093, ENSMUSG00000083309, Gm15931, Gm44881, Eps8l1, Il11, Nat14, Vmn1r59, Peg3, Usp29, ENSMUSG00000098657, Zfp772,
Zik1, Gm9689, Zscan18, Sult2a2, Sult2a1, Npas1, Gm5586, Pglyrp1, Mypop, Klc3, A930016O22Rik, Gm45167, Gm45114, Gm44658, Ceacam16, Ceacam19, Vmn1r183, Zfp114, Zfp61, ENSMUSG00000088354, Irgc, Gm50092, Gm4598, Cd177, Gm44970,
ENSMUSG00000108692, Gm44744, Eid2, Fbxo27, ENSMUSG00000109307, Gm44699, Ryr1, Spred3, Ppp1r14a, Gm44954, Gm44872, ENSMUSG00000093571, Lrfn3, Aplp1, Sbsn, Dmkn, Gm29439, Cd22, Gm44662, Gm5329, ENSMUSG00000086184, Gm12766, ENSMUSG00000086631, Gm44836, Gm35611,
Slc7a9, Gm17983, Gm6871, Siglecf, Klk6, Klk1b19-ps, ENSMUSG00000062073, Gm36864, 2310016G11Rik, Izumo2, Mir150, ENSMUSG00000110279, Snord32a, ENSMUSG00000065628, Snord34, Mir5121, Mir7055, Kash5, Lin7b, Ca11, Sack1e, ENSMUSG00000003271, ENSMUSG00000109602, Kcnj14, ENSMUSG00000088555,
Gm45674, Kcnj11, Tph1, ENSMUSG00000077110, Gm26482, Gm44616, Gm44506, Gm18642, Gm6226, Mir6416, Apba2, Gm44794, Gm39027, Igf1r, Gm44886, 4930402F11Rik, ENSMUSG00000108821, Gm29683, Gm29295, Fam174b, ENSMUSG00000091890, Gm44730, Mir9-3, ENSMUSG00000108757, ENSMUSG00000082954,
Ap3b2, Gm10160, Tm6sf1, Hdgfl3, Gm45056, Adamtsl3, Gm44916, Gm44993, Or6f1, Or14a257, Gm44751, Gm26981, Gm31663, Fam181b, Gm15413, Gm44633, Gm45188, Mogat2, Gm26705, Gm44914, Tpbgl, Or2at1, ENSMUSG00000053360, Gm37716, Gm45209,
Gm44953, Art2b, ENSMUSG00000093388, Il18bp, Art5, Gm45399, Or55b4, Or52k2, Gm24210, Or52f1-ps1, Trim5, Trim30c, Trim30d, Or52n4, Dchs1, Gvin1, Or2ag1b, Or2ag2b, ENSMUSG00000109861, Gm44773, Gm45040, Nrip3, Dennd5a, Gm45819, Gm45515,
B430319F04Rik, ENSMUSG00000085049, ENSMUSG00000110207, Far1os, Calca, Gm15500, Gm45017, ENSMUSG00000108650, Gm32676, ENSMUSG00000108303, Gm23229, Tmc5, Gm44763, Gm44588, 4930505K13Rik, Abca14, Prkcb, Gm44663, Gm21957, Gm17137, Lat, Il27, Coro1a, ENSMUSG00000108382, Gm21984,
ENSMUSG00000108760, Gm42715, ENSMUSG00000108479, ENSMUSG00000108381, ENSMUSG00000093125, ENSMUSG00000108614, Gm44674, Gm23847, Gpr26, ENSMUSG00000109137, Gm44893, Gm35147, Gm15718, Adam12, D7Ertd443e, Gm45597, Ebf3, Utf1, Adam8, Cox8b, Nlrp6, Sigirr, Cend1, Pnpla2, ENSMUSG00000109936,
Gm26143, Syt8, Trpm5, Gm38321, Tnfrsf26, E230032D23Rik, Tnfrsf22, Acte1, Gm44930, ENSMUSG00000103394, Fgf15, Mcemp1, Gm7389, Gm24288, Gm31135, ENSMUSG00000108941, Gm45074, Gm44542, Gm44797, Gm44789, ENSMUSG00000109432, ENSMUSG00000108847, ENSMUSG00000092656, Sox1, Gm33326,
ENSMUSG00000086770, Mir1968, Grk1, ENSMUSG00000110278, Dlgap2, ENSMUSG00000084945, ENSMUSG00000110530, Gm45770, Xkr5, Gm15346, Gm45555, Nkx6-3, Adam3, Gm45745, Gm45238, Fgfr1, ENSMUSG00000110127, Fnta, Gm45371, Chrna6, ENSMUSG00000083588, Gm3985, Gm29243, Gm45350, ENSMUSG00000110236,
Mtmr7, Triml1, Gm45458, ENSMUSG00000077499, ENSMUSG00000105754, Gm45457, Gm45693, 1700061N14Rik, Gm45830, Wdr17, Glra3, ENSMUSG00000109697, 2500002B13Rik, Gm45534, Gm45359, Ddx60, Gm45418, ENSMUSG00000109818, ENSMUSG00000110157, Gm25906, ENSMUSG00000020887, ENSMUSG00000110473, Cyp4f18, Gm11034, Gm45705,
Gm45706, Gm45820, Rasd2, ENSMUSG00000099012, Gm45285, Pou4f2, Gm30329, Gm8079, Gm45872, Inpp4b, Ucp1, ENSMUSG00000110580, 1700067K01Rik, Dand5, Best2, Cks1brt, Gm45425, Abcc12, Snx20, Nod2, Gm19935, ENSMUSG00000109755, ENSMUSG00000110274, Crnde, ENSMUSG00000109669,
Ces1a, Gm45765, Slc12a3, Adgrg3, Cngb1, 4933406B17Rik, Prss54, Ndrg4, ENSMUSG00000110489, Gm45892, Cmtm2a, Gm45711, Cmtm1, Rrad, Gm33023, Gm45782, ENSMUSG00000099465, ENSMUSG00000064494, Plekhg4, Hsd11b2, ENSMUSG00000110686, Gm45752, 1110028F18Rik, Cdh1, Gm25321,
Gm45795, 8030455M16Rik, Gm22701, Gm53030, ENSMUSG00000092671, Fa2h, Chst5, Tmem231, Gm25766, Clec3a, Pkd1l2, Plcg2, Gm45721, ENSMUSG00000087707, Adad2, Kcng4, ENSMUSG00000098560, Gm45833, Gm20406, Gm20681, Cbfa2t3, A530010L16Rik, Gm45743, ENSMUSG00000095762, Mc1r,
Gm38092, Dbndd1, Capn9, Gm45856, Map10, Kcnk1, Mir21c, Gm10718, Casp1, Mmp12, Mmp8, Pgr, 1700019J19Rik, Gm47317, Gm47154, Izumo1r, ENSMUSG00000111508, Gm19174, Gm26592, Ap1m2, Elavl3, ENSMUSG00000111446, Cnn1, ENSMUSG00000094627, Tbx20,
Gm25861, Glb1l3, Ntm, Barx2, ENSMUSG00000106368, Gm27240, Gm47777, Kirrel3, ENSMUSG00000088605, Nrgn, Panx3, Vwa5a, Or8g17, Gm47100, Or8g54, Or8g37, ENSMUSG00000097205, Gm48565, Gm48784, ENSMUSG00000096114, Gm47345, Thy1, Gm20444, ENSMUSG00000088028, Cxcr5,
Gm3953, Jaml, Gm47596, Fxyd2, Gm16536, Gm47528, ENSMUSG00000074373, Gm47544, Gm47153, Nxpe4, Ankk1, Btg4, Gldnos, Acsbg1, Mir5710, Crabp1, Isl2, Gm17226, Pstpip1, ENSMUSG00000076281, ENSMUSG00000097111, Gm47176, Cspg4, Cimap1c, 1700041C23Rik,
Gm18996, Mpi, Stra6, 1600029O15Rik, Tbc1d21, 1700072B07Rik, ENSMUSG00000093473, Gm49759, Gramd2a, Gm47923, Coro2b, Skor1, ENSMUSG00000110768, 1700055C04Rik, Gm48855, Ubap1l, Gm17749, Gm55596, Gm23428, Ca12, Gm22145, M5C1000I18Rik, C2cd4b, ENSMUSG00000086399, Gm24257,
Gm6018, Gm27220, Gm37660, Gm38111, ENSMUSG00000104273, Gm7265, ENSMUSG00000102971, Pygo1, ENSMUSG00000096559, Gm38192, Gm27186, Gm38215, Gm16551, Myo5c, Tmod2, ENSMUSG00000098232, Hmgcll1, Gm26903, Gm38083, Tinag, ENSMUSG00000098370, Gm47795, Gm47818, LOC118567730, Ddx43,
ENSMUSG00000090724, ENSMUSG00000087052, Gm28620, ENSMUSG00000111774, Gm2109, Gm39388, 4930554C24Rik, Gm48830, Gm36927, Gm48832, Gm22830, ENSMUSG00000093074, ENSMUSG00000103710, ENSMUSG00000084703, ENSMUSG00000095772, Gm10634, Bcl2a1d, Gm37560, Bcl2a1a, Bcl2a1b, Gm29094, Rasgrf1, Zic4, Plod2, B430319G15Rik,
ENSMUSG00000101357, Chst2, Gm19193, Gm28586, Gm37562, n-R5s88, Ephb1, Gm29143, ENSMUSG00000099491, ENSMUSG00000084539, Gm28548, Mir135a-1, Mirlet7g, Gm29123, Grm2, Gm38150, Mst1r, Actl11, Mir7088, P4htm, Gm37284, Prss46, Lrrc2, Susd5, Bcl2a1c,
ENSMUSG00000098127, Gm26962, ENSMUSG00000111398, Gm45897, ENSMUSG00000111792, Gm47069, Gm34425, Gm47095, Vipr1, Lyzl4, Gm47113, ENSMUSG00000111605, Gm35454, 9530059O14Rik, Clec3b, Slc6a20b, Ccr9, Slc6a20a, Gm17200, Ccr1l1, Ccr3, Gata1, Was, Cybb, Gm9434,
Slc9a7, ENSMUSG00000082855, Gm23628, ENSMUSG00000118439, Gm23613, ENSMUSG00000087390, Gria3, Gm15034, Gm14696, Stk26, Mir503, Rtl8a, Ints6l, Mcf2, Fate1, Gm8501, Avpr2, Gm14846, Tmem47, Gm24812, Pcyt1b, ENSMUSG00000082317, Awat1, Nlgn3, Nhsl2,
ENSMUSG00000084142, Nap1l2, ENSMUSG00000031325, ENSMUSG00000083502, Slc16a2, Mir672, Magee2, Magee1, Fndc3c1, Itm2a, ENSMUSG00000083210, Tasl2, ENSMUSG00000087983, Pcdh19, Armcx4, B230119M05Rik, Mir7093, Nxf2, Nxf7, Rab9b, Tmsb15l, Tmsb15b1, ENSMUSG00000089382, Trap1a, Gm15012,
Morc4, Ammecr1, Alg13, Gm15167, Alas2, Mir3620, Tro, Itih6, ENSMUSG00000083379, Kantr, Gpr173, 3010001F23Rik, Klf8, Smpx, Gm15185, Map7d2, Gm15207, ENSMUSG00000089471, Gm22023, Gm15236, Gm15227, ENSMUSG00000086008, Gm15232, ENSMUSG00000086695, Asmt,
Gm20911

Transcription factor: Rxra (retinoid X receptor alpha)
